# COX3

Organism: Homo sapiens
Source: miEAA, miRTarBase mature

microRNAs (13):
- hsa-let-7b-5p
- hsa-let-7c-5p
- hsa-let-7e-5p
- hsa-miR-186-5p
- hsa-miR-196a-5p
- hsa-miR-196b-5p
- hsa-miR-26a-5p
- hsa-miR-28-3p
- hsa-miR-296-3p
- hsa-miR-320a-3p
- hsa-miR-320c
- hsa-miR-484
- hsa-miR-744-5p
